Set: fgf14
Organism: Homo sapiens
Source: Harmonizome dataset GeneRIF Biological Term Annotations
Set type: biological term
Association: gene-biological term associations from literature-supported statements describing functions of genes
Measurement: association by literature curation
fibroblast growth factor 14. The protein encoded by this gene is a member of the fibroblast growth factor (FGF) family. FGF family members possess broad mitogenic and cell survival activities, and are involved in a variety of biological processes, including embryonic development, cell growth, morphogenesis, tissue repair, tumor growth and invasion. A mutation in this gene is associated with autosomal dominant cerebral ataxia. Alternatively spliced transcript variants have been found for this gene. [provided by RefSeq, Jul 2008] (NCBI Entrez Gene Database, 2259)

Genes (2):
- FGF14 (fibroblast growth factor 14)
- SCN2A (sodium voltage-gated channel alpha subunit 2)
